# Paroxetine

Organism: Homo sapiens
Source: Enrichr library IDG Drug Targets 2022
Set type: protein targets of a drug or compound
Resource: https://drugcentral.org/

Genes (25):
- ADRA1A (adrenoceptor alpha 1A)
- ADRA1B (adrenoceptor alpha 1B)
- ADRA1D (adrenoceptor alpha 1D)
- ADRA2A (adrenoceptor alpha 2A)
- ADRA2B (adrenoceptor alpha 2B)
- ADRA2C (adrenoceptor alpha 2C)
- ADRB1 (adrenoceptor beta 1)
- CHRM1 (cholinergic receptor muscarinic 1)
- CHRM2 (cholinergic receptor muscarinic 2)
- CHRM3 (cholinergic receptor muscarinic 3)
- CHRM4 (cholinergic receptor muscarinic 4)
- CHRM5 (cholinergic receptor muscarinic 5)
- CYP1A2 (cytochrome P450 family 1 subfamily A member 2)
- CYP2D6 (cytochrome P450 family 2 subfamily D member 6 (gene/pseudogene))
- DRD3 (dopamine receptor D3)
- GRK2 (G protein-coupled receptor kinase 2)
- HTR1A (5-hydroxytryptamine receptor 1A)
- KCNH2 (potassium voltage-gated channel subfamily H member 2)
- MPO (myeloperoxidase)
- P2RX4 (purinergic receptor P2X 4)
- SIGMAR1 (sigma receptor chaperone 1)
- SLC6A2 (solute carrier family 6 member 2)
- SLC6A3 (solute carrier family 6 member 3)
- SLC6A4 (solute carrier family 6 member 4)
- TACR1 (tachykinin receptor 1)
